# positive regulation of potassium ion export across plasma membrane

Organism: Gallus gallus
Source: Gene Ontology annotations
Aspect: biological process
Evidence codes: IEA electronic annotation

Any process that activates or increases the frequency, rate or extent of potassium ion export across the plasma membrane.

Genes annotated directly (1):
- KCNIP2 (potassium voltage-gated channel interacting protein 2): involved in, IEA

Identifier: GO:1903766
Synonyms: up regulation of potassium ion export across plasma membrane; up-regulation of potassium ion export across plasma membrane; upregulation of potassium ion export across plasma membrane
Parent terms: is a positive regulation of potassium ion transmembrane transport; is a regulation of potassium ion export across plasma membrane
Regulates: positively regulates potassium ion export across plasma membrane
